# regulation of neuron death (GO:1901214)

Organism: Mus musculus
Source: miEAA, GO Annotations indirect mature

microRNAs (67):
mmu-miR-706, mmu-miR-7a-2-3p, mmu-miR-10a-5p, mmu-miR-223-3p, mmu-miR-669e-5p, mmu-miR-297c-5p, mmu-miR-15a-5p, mmu-miR-19b-3p, mmu-miR-148b-3p, mmu-miR-205-5p, mmu-miR-128-3p, mmu-miR-539-5p, mmu-miR-1903, mmu-miR-324-3p, mmu-miR-541-5p, mmu-miR-152-3p, mmu-miR-883a-5p, mmu-miR-1195, mmu-miR-30c-5p, mmu-miR-218-5p, mmu-miR-297b-5p, mmu-miR-362-5p, mmu-miR-495-3p, mmu-miR-30a-5p, mmu-miR-3065-5p,
mmu-miR-1192, mmu-miR-301a-3p, mmu-miR-7a-1-3p, mmu-miR-384-5p, mmu-miR-30d-5p, mmu-miR-467f, mmu-miR-130a-3p, mmu-miR-3967, mmu-miR-130b-3p, mmu-miR-148a-3p, mmu-miR-26a-5p, mmu-miR-5101, mmu-miR-804, mmu-miR-20a-5p, mmu-miR-665-3p, mmu-miR-24-3p, mmu-miR-21a-3p, mmu-miR-466q, mmu-miR-466m-3p, mmu-miR-339-5p, mmu-miR-669c-3p, mmu-miR-672-3p, mmu-miR-5121, mmu-miR-208a-5p, mmu-miR-466o-3p,
mmu-miR-1190, mmu-miR-9-5p, mmu-miR-328-3p, mmu-miR-297a-5p, mmu-miR-30b-5p, mmu-miR-709, mmu-miR-703, mmu-miR-301b-3p, mmu-miR-466l-3p, mmu-miR-30e-5p, mmu-miR-17-5p, mmu-miR-19a-3p, mmu-miR-669d-5p, mmu-miR-431-5p, mmu-miR-10b-5p, mmu-miR-3089-5p, mmu-miR-466f-3p
